# WASH complex

Organism: Sus scrofa
Source: Gene Ontology annotations
Aspect: cellular component
Evidence codes: IBA biological aspect of ancestor; IEA electronic annotation; ISS sequence or structural similarity

A protein complex that localizes at the surface of endosomes, where it recruits and activates the Arp2/3 complex to induce actin polymerization. In human, the WASH complex is composed of F-actin-capping protein subunits alpha and beta, WASH1, FAM21, KIAA1033, KIAA0196 and CCDC53.

Genes annotated directly (8):
- CAPZA1 (capping actin protein of muscle Z-line subunit alpha 1): part of, IEA
- CAPZB (capping actin protein of muscle Z-line subunit beta): part of, IEA; ISS
- DNAJC13 (DnaJ heat shock protein family (Hsp40) member C13): colocalizes with, IEA
- LOC100522401 (WASH complex subunit 2A): part of, IBA
- RCSD1 (RCSD domain containing 1): part of, IBA
- TBC1D23 (TBC1 domain family member 23): colocalizes with, IEA
- WASHC5 (WASH complex subunit 5): part of, IEA
- WIPF3 (WAS/WASL interacting protein family member 3): part of, IEA

Genes annotated directly: part of, IEA; IBA (4):
A0A8D0NJI6, WASHC1, WASHC3, WASHC4

Identifier: GO:0071203
Parent terms: is a protein-containing complex; part of cytoplasm
